Organism: Homo sapiens
Source: Enrichr library Azimuth Cell Types 2021
Set type: marker genes of a cell type
Resource: https://azimuth.hubmapconsortium.org/

Genes (10):
DUSP2, GNLY, IL7R, KLRC1, KLRD1, KLRG1, TRDC, TRDV2, TRGC1, TRGV9

Gene list: Gamma-Delta T 1 CL0000798
